PPP6R1 (Homo sapiens): relations recorded in curated interaction databases

PPP6R1 interacts with ABT1 (BioGRID) [PMID 33961781]; ACAD11 (IntAct/BioGRID) [PMID 24255178]; ACBD5 (BioGRID) [PMID 34079125]; ACSL3 (IntAct/BioGRID) [PMID 24255178]; AGO1 (BioGRID) [PMID 24778252]; ALDH3A2 (IntAct/BioGRID) [PMID 24255178]; AMOT (BioGRID) [PMID 34079125]; ANKHD1 (HPRD) [PMID 14743216]; ANKRD28 (IntAct/BioGRID) [PMID 18186651, 24255178, 35271311, 35831314]; ANKRD44 (IntAct/BioGRID) [PMID 18186651, 24255178, 26186194, 28514442, 33961781, 35271311]; ANKRD52 (IntAct/BioGRID) [PMID 18186651, 24255178, 35271311]; AP2B1 (IntAct) [PMID 35044719]; ARHGEF2 (IntAct/BioGRID) [PMID 24255178, 29089450]; ATG16L1 (BioGRID) [PMID 30196744, 37689310]; BORCS6 (BioGRID) [PMID 34079125]; BRCA1 (BioGRID) [PMID 22990118]; BRSK1 (IntAct/BioGRID) [PMID 32707033]; C2CD5 (IntAct/BioGRID) [PMID 24255178]; CCNF (BioGRID) [PMID 36114006]; CD74 (IntAct/BioGRID) [PMID 30833792]; CDC14A (IntAct/BioGRID) [PMID 27880917]; CDHR4 (BioGRID) [PMID 33961781]; CEP44 (IntAct/BioGRID) [PMID 26638075]; CFTR (IntAct) [PMID 26618866, 36012204]; CHRM3 (IntAct/BioGRID) [PMID 28514442].
PPP6R1 interacts with CHRM4 (IntAct/BioGRID) [PMID 28514442, 33961781]; CHUK (HPRD) [PMID 14743216]; CLEC16A (BioGRID) [PMID 36538041]; CLEC2B (BioGRID) [PMID 33961781]; CNOT1 (IntAct/BioGRID) [PMID 24255178]; CNOT10 (IntAct/BioGRID) [PMID 24255178]; COMTD1 (BioGRID) [PMID 33961781]; CPA6 (IntAct/BioGRID) [PMID 28514442, 33961781]; CTSG (BioGRID) [PMID 33961781]; CUL1 (BioGRID/HPRD) [PMID 14743216, 35831314]; CUL3 (BioGRID) [PMID 35563538]; CUL4B (BioGRID) [PMID 30945288]; DCLRE1C (IntAct/BioGRID) [PMID 26186194, 28514442, 31900314]; DCTN1 (BioGRID) [PMID 34079125]; DCTN2 (BioGRID) [PMID 34079125]; DISC1 (IntAct/BioGRID) [PMID 29961565]; DNAJC1 (BioGRID) [PMID 33957083]; DNAJC11 (BioGRID) [PMID 33957083]; DNAJC19 (BioGRID) [PMID 33957083]; DNAJC2 (BioGRID) [PMID 33957083]; DNAJC25 (BioGRID) [PMID 33957083]; DRD2 (BioGRID) [PMID 33961781]; DYRK1A (BioGRID) [PMID 31024071]; DYRK2 (IntAct) [PMID 32707033]; EFTUD2 (BioGRID) [PMID 28515276].
PPP6R1 interacts with EGFR (BioGRID) [PMID 23956138]; EGLN3 (BioGRID) [PMID 26972000]; ELP1 (IntAct/BioGRID) [PMID 24255178]; EPM2A (BioGRID) [PMID 28675297]; ESR1 (IntAct) [PMID 25604459]; ESR2 (BioGRID) [PMID 29509190]; EZR (BioGRID) [PMID 34079125]; FAM43A (BioGRID) [PMID 33961781]; FBXL13 (BioGRID) [PMID 29348145]; FBXW11 (HPRD) [PMID 14743216]; FGF14 (BioGRID) [PMID 33961781]; FOXK1 (BioGRID) [PMID 25609649]; FOXL1 (BioGRID) [PMID 25609649]; FPR1 (BioGRID) [PMID 33961781]; GOLGA1 (BioGRID) [PMID 34079125]; GPR17 (BioGRID) [PMID 33961781]; GPR182 (BioGRID) [PMID 33961781]; GPR45 (BioGRID) [PMID 33961781]; GPR55 (BioGRID) [PMID 33961781]; GSK3A (BioGRID) [PMID 36779422]; GSK3B (IntAct/BioGRID) [PMID 29568061, 36779422]; GTF3C4 (IntAct/BioGRID) [PMID 24255178]; HADHA (IntAct/BioGRID) [PMID 24255178]; HADHB (IntAct/BioGRID) [PMID 24255178]; HDAC1 (BioGRID) [PMID 34709266].
PPP6R1 interacts with HDAC11 (IntAct/BioGRID) [PMID 23752268]; HIF1AN (IntAct/BioGRID) [PMID 26972000]; HSPA12B (BioGRID) [PMID 33957083]; HSPA1A (BioGRID) [PMID 33961781]; HSPA1B (BioGRID) [PMID 33961781]; HSPA4 (IntAct/BioGRID) [PMID 24255178]; HSPA7 (BioGRID) [PMID 33961781]; HSPA8 (IntAct/BioGRID) [PMID 29568061]; HULC (BioGRID) [PMID 32572027]; HUS1B (BioGRID) [PMID 33961781]; IKBKE (HPRD) [PMID 14743216]; ILVBL (IntAct/BioGRID) [PMID 24255178]; IQCN (IntAct/BioGRID) [PMID 28514442]; IRF5 (IntAct/BioGRID) [PMID 35140242]; KDM1A (BioGRID) [PMID 34709266]; KNTC1 (IntAct/BioGRID) [PMID 24255178]; KRT8 (BioGRID) [PMID 34079125]; LMBR1L (BioGRID) [PMID 31073040]; MAP3K14 (IntAct/BioGRID) [PMID 30833792]; MAS1 (IntAct) [PMID 26617989]; MED14 (BioGRID) [PMID 22939629]; MED24 (BioGRID) [PMID 22939629]; MGARP (BioGRID) [PMID 33961781]; MOB1A (IntAct/BioGRID) [PMID 24255178, 37536630]; MOB1B (IntAct/BioGRID) [PMID 24255178, 37536630].
PPP6R1 interacts with MOB3A (BioGRID) [PMID 37536630]; MOB3C (BioGRID) [PMID 37536630]; MTNR1B (IntAct/BioGRID) [PMID 26514267]; MTX2 (HPRD) [PMID 14743216, 18186651]; MYO6 (IntAct/BioGRID) [PMID 29467281]; NAA40 (BioGRID) [PMID 33916271]; NFKB2 (BioGRID/HPRD) [PMID 14743216, 35831314]; NFKBIE (IntAct/DIP) [PMID 14743216, 16769727]; NOTCH1 (IntAct/BioGRID) [PMID 23022380]; NPAS1 (IntAct/BioGRID) [PMID 28514442, 33961781]; NTRK1 (BioGRID) [PMID 25921289]; P2RY10 (BioGRID) [PMID 33961781]; P2RY6 (IntAct/BioGRID) [PMID 30833792]; P2RY8 (BioGRID) [PMID 33961781]; PDCD2 (IntAct/BioGRID) [PMID 24255178]; PFDN2 (IntAct/BioGRID) [PMID 24255178]; PFDN5 (IntAct/BioGRID) [PMID 24255178]; PFDN6 (IntAct/BioGRID) [PMID 24255178]; PHF21A (BioGRID) [PMID 34709266]; PIH1D1 (BioGRID) [PMID 28515276]; PIK3CA (IntAct) [PMID 34591642]; PLD6 (BioGRID) [PMID 35007762]; PLEKHA4 (BioGRID) [PMID 31091453]; PLK1 (IntAct/BioGRID) [PMID 25659891, 32707033]; PLPPR2 (BioGRID) [PMID 33961781].
PPP6R1 interacts with PNKD (IntAct/BioGRID) [PMID 26186194, 28514442]; PPP6C (IntAct/BioGRID/HPRD) [PMID 14743216, 16769727, 18186651, 20065038, 21187329, 24255178 and 6 more]; PPP6R2 (IntAct/BioGRID) [PMID 24255178]; PPP6R3 (IntAct/BioGRID/HPRD) [PMID 18186651, 24255178, 35271311]; PRG2 (IntAct/BioGRID) [PMID 26186194, 28514442, 33961781]; PRKDC (BioGRID) [PMID 20065038]; PRPSAP1 (BioGRID) [PMID 33961781]; RAB40C (BioGRID) [PMID 35512830]; RCHY1 (BioGRID) [PMID 34091597]; RCOR1 (BioGRID) [PMID 34709266]; RECQL4 (BioGRID) [PMID 29229926]; REL (BioGRID/HPRD) [PMID 14743216, 35831314]; RELA (BioGRID/HPRD) [PMID 14743216, 35831314]; RIGI (BioGRID) [PMID 32513696]; RIPK4 (IntAct/BioGRID) [PMID 26972000]; RNF123 (BioGRID) [PMID 29676528]; RPP14 (HPRD) [PMID 14743216]; RPS6KB2 (BioGRID) [PMID 25324306]; RYBP (IntAct) [PMID 34316702]; S1PR1 (BioGRID) [PMID 33961781]; S1PR4 (BioGRID) [PMID 33961781]; SGPL1 (IntAct/BioGRID) [PMID 24255178]; SH3GL2 (IntAct/BioGRID) [PMID 21900206]; SH3GL3 (IntAct/BioGRID) [PMID 31980649]; SKP1 (BioGRID/HPRD) [PMID 14743216, 35831314].
PPP6R1 interacts with SLC25A11 (BioGRID) [PMID 33961781]; SOX2 (IntAct/BioGRID) [PMID 23667531]; SRPRA (IntAct/BioGRID) [PMID 24255178]; SRPRB (IntAct/BioGRID) [PMID 24255178]; STK40 (BioGRID) [PMID 28089446]; TBK1 (BioGRID) [PMID 14743216]; TGOLN2 (BioGRID) [PMID 35696571]; TOP3B (BioGRID) [PMID 35748872]; TRIM66 (BioGRID) [PMID 31753913]; TRIM67 (BioGRID) [PMID 36215168]; TRMT2A (IntAct/BioGRID) [PMID 28514442, 33961781]; TTF2 (IntAct/BioGRID) [PMID 24255178]; UBC (BioGRID) [PMID 16196087]; UBQLN2 (BioGRID) [PMID 33277362]; UNC93B1 (IntAct/BioGRID) [PMID 30833792]; USP10 (IntAct/BioGRID) [PMID 24255178, 28514442, 29395067, 33961781]; USP49 (IntAct/BioGRID) [PMID 19615732]; UTP4 (BioGRID) [PMID 34079125]; VASP (BioGRID) [PMID 34079125]; XPO1 (BioGRID) [PMID 26673895]; ZNRF2 (BioGRID) [PMID 33961781]; ZRANB1 (BioGRID) [PMID 35944360].
PPP6R1 is in a complex with ANKRD28 (CORUM) [PMID 14743216]; BTRC (CORUM) [PMID 14743216]; CHUK (CORUM) [PMID 14743216]; CUL1 (CORUM) [PMID 14743216]; IKBKE (CORUM) [PMID 14743216]; NFKB2 (CORUM) [PMID 14743216]; PPP6C (CORUM) [PMID 14743216]; PPP6R2 (CORUM) [PMID 14743216]; REL (CORUM) [PMID 14743216]; RELA (CORUM) [PMID 14743216]; SKP1 (CORUM) [PMID 14743216].